PD232391
Homo sapiens, Probes & Drugs

Targets (6):
- ALDH1A1 (aldehyde dehydrogenase 1 family member A1): biochemical pActivity 4.95
- CASP1 (caspase 1): biochemical pActivity 6.1
- CASP7 (caspase 7): biochemical pActivity 6.0
- HPGD (15-hydroxyprostaglandin dehydrogenase): biochemical pActivity 4.6
- HSD17B10 (hydroxysteroid 17-beta dehydrogenase 10): biochemical pActivity 5.2
- KDM4E (lysine demethylase 4E): biochemical pActivity 5.45
